Organism: Drosophila melanogaster
Source: Gene Ontology annotations
Aspect: biological process
Evidence codes: IEP expression pattern; IMP mutant phenotype

Genes annotated directly (2):
- Ten-m (Tenascin major): involved in, IMP PMID:17685476
- Crys (Crystallin): involved in, IEP PMID:1400628

Further genes annotated to more specific terms (1):
- ttk (tramtrack)

GO term: compound eye corneal lens development
The process whose specific outcome is the progression of the corneal lens in the compound eye over time, from its formation to the mature structure. The corneal lens is a chitinous extracellular secretion of the four underlying cone cells and the pigment cells.
Identifier: GO:0048058
Parent terms: is a animal gross anatomical part developmental process; part of compound eye development
Child terms with annotated genes: compound eye corneal lens morphogenesis (1)
